Compound: CHEMBL168032
Species: Homo sapiens
Database: DSigDB
Evidence: Therapeutic Target Database

Inhibitor (5):
- CHRM3 (cholinergic receptor muscarinic 3)
- CHRM5 (cholinergic receptor muscarinic 5)
- CHRM4 (cholinergic receptor muscarinic 4)
- CHRM1 (cholinergic receptor muscarinic 1)
- CHRM2 (cholinergic receptor muscarinic 2)
